# Precursor cell lymphoblastic leukemia-lymphoma

Organism: Mus musculus
Source: miEAA, MNDR precursor

microRNAs (2):
- mmu-mir-295
- mmu-mir-294
